maxillary palp basiconic sensillum pb2
Drosophila melanogaster, Alliance of Genome Resources curated wild-type expression

Basiconic olfactory sensillum of maxillary palp that is innervated by the dendrites of two ORNs, 85e/33c and 46aA (Couto et al., 2005; Goldman et al., 2005; Benton et al., 2025).

Identifier: FBbt:00067035
Parent terms: is a maxillary palp basiconic sensillum

Genes expressed here (4):
- Obp19d (Odorant-binding protein 19d): (adult stage, immunohistochemistry) PMID:11754509
- Or33c (Odorant receptor 33c): (adult stage, in situ reporter) PMID:15748842; (adult stage, in situ reporter) PMID:18614681; 2 more
- Or46a (Odorant receptor 46a): (adult stage, in situ reporter) PMID:17220884; (adult stage, in situ reporter) PMID:18614681; 1 more
- Or85e (Odorant receptor 85e): (adult stage, in situ reporter) PMID:15748842; (adult stage, in situ reporter) PMID:18614681; 1 more
